Organism: Rattus norvegicus
Source: Gene Ontology annotations
Aspect: molecular function
Evidence codes: ISO sequence orthology

Genes annotated directly (1):
- Ifnb1 (interferon beta 1): enables, ISO

GO term: chloramphenicol O-acetyltransferase activity
Catalysis of the reaction: chloramphenicol + acetyl-CoA = chloramphenicol 3-acetate + CoA.
Identifier: GO:0008811
Parent terms: is a O-acetyltransferase activity
